SM2R.aap
Caenorhabditis elegans, Alliance of Genome Resources curated wild-type expression

Diagonal tail muscle cell of pedigree SM2R.aap.

Identifier: WBbt:0007327
Parent terms: is a post-embryonic cell; is a diagonal muscle right

Genes expressed here (1):
- dig-1 (Mesocentin): (Nematoda Life Stage, in situ reporter) PMID:16887823
